Disease: neurodegeneration with brain iron accumulation 6
Species: Homo sapiens
Database: Rat Genome Database disease ontology annotations
Description: A neurodegeneration with brain iron accumulation that has material basis in autosomal recessive inheritance of mutation in the COASY gene on chromosome 17q21.2.
Identifier: DOID:0110740
Synonyms: COASY protein-associated neurodegeneration; CoPAN; NBIA6; Neurodegeneration with brain iron accumulation due to COASY mutation
Parent terms: is a autosomal recessive disease; is a neurodegeneration with brain iron accumulation
Evidence codes: IAGP association of genotype and phenotype; ISS sequence or structural similarity

Genes annotated directly (1):
- COASY (Coenzyme A synthase): IAGP from ClinVar; IAGP from OMIM; IAGP from ClinVar PMID:17576681; 6 more
